MRPS35 (Homo sapiens): relations recorded in curated interaction databases

MRPS35 interacts with AARS2 (BioGRID) [PMID 34079125]; ABCC2 (BioGRID) [PMID 22939629]; ABT1 (BioGRID) [PMID 33961781]; ACAD9 (BioGRID) [PMID 32877691]; ALYREF (IntAct/BioGRID) [PMID 30833792]; AMOTL1 (BioGRID) [PMID 24981860]; ANLN (BioGRID) [PMID 31586073]; APOBEC3D (BioGRID) [PMID 33961781]; ARMC8 (BioGRID) [PMID 29911972]; ATAD3A (IntAct) [PMID 22453275]; ATAD3B (IntAct) [PMID 22453275]; ATP1B1 (BioGRID) [PMID 26344197]; ATP6V1C1 (BioGRID) [PMID 22939629]; AUH (BioGRID) [PMID 32877691]; AURKA (IntAct/BioGRID) [PMID 26496610]; AURKAIP1 (IntAct/BioGRID) [PMID 28514442, 29568061, 32737313, 33961781]; BAP1 (BioGRID) [PMID 35446349]; BIRC3 (BioGRID) [PMID 30948266]; BTRC (BioGRID) [PMID 25900982]; C1QBP (BioGRID) [PMID 32877691]; C8orf82 (BioGRID) [PMID 32877691]; CAND1 (BioGRID) [PMID 21145461]; CBX6 (BioGRID) [PMID 33961781]; CCDC59 (IntAct/BioGRID) [PMID 28514442]; CCDC90B (BioGRID) [PMID 32877691].
MRPS35 interacts with CELF1 (BioGRID) [PMID 29395067]; CEP250 (BioGRID) [PMID 23443559]; CFAP20 (IntAct/BioGRID) [PMID 27173435]; CFTR (IntAct) [PMID 36012204]; CGAS (BioGRID) [PMID 30471916]; CHCHD1 (IntAct/BioGRID) [PMID 32737313, 32877691]; CLK3 (IntAct/BioGRID) [PMID 32707033]; CLPB (BioGRID) [PMID 32877691]; CLPP (BioGRID) [PMID 32628020]; COQ4 (BioGRID) [PMID 27499296]; COQ5 (BioGRID) [PMID 27499296]; COX15 (IntAct/BioGRID) [PMID 29128334, 32877691]; COX4I1 (BioGRID) [PMID 34079125]; COX8A (BioGRID) [PMID 34079125]; CRYZ (BioGRID) [PMID 32877691]; CS (BioGRID) [PMID 32877691, 34079125]; CTCF (BioGRID) [PMID 35271311]; CUL3 (BioGRID) [PMID 21145461, 35563538]; CUL9 (BioGRID) [PMID 31343991]; DAP3 (IntAct/BioGRID) [PMID 24981860, 26186194, 26344197, 28514442, 30021884, 32737313 and 1 more]; DDRGK1 (BioGRID) [PMID 32807901]; DDX28 (BioGRID) [PMID 32877691]; DHX30 (BioGRID) [PMID 32877691]; DLD (IntAct/BioGRID) [PMID 29128334]; DNAJA3 (BioGRID) [PMID 33957083].
MRPS35 interacts with DNAJC15 (BioGRID) [PMID 33957083]; DNAJC19 (BioGRID) [PMID 33957083]; DNAJC28 (BioGRID) [PMID 33957083]; DNAJC4 (BioGRID) [PMID 33957083]; DPF2 (BioGRID) [PMID 28533407]; DUSP1 (IntAct/BioGRID) [PMID 31980649]; DUSP11 (BioGRID) [PMID 27432908]; DUSP14 (BioGRID) [PMID 28675297]; DUSP5 (BioGRID) [PMID 27432908]; E2F4 (BioGRID) [PMID 35253629]; E4F1 (IntAct/BioGRID) [PMID 28514442, 33961781]; EFTUD2 (BioGRID) [PMID 28515276]; EIF3C (BioGRID) [PMID 22939629]; ELAVL1 (BioGRID) [PMID 29395067]; EPHA2 (IntAct/BioGRID) [PMID 26496610]; ERAL1 (BioGRID) [PMID 33961781]; ESR1 (IntAct/BioGRID) [PMID 21182203, 31527615]; EXD2 (BioGRID) [PMID 32877691]; FARP1 (IntAct/BioGRID) [PMID 32203420]; FASTKD2 (BioGRID) [PMID 32877691]; FASTKD3 (BioGRID) [PMID 32877691]; FASTKD5 (BioGRID) [PMID 32877691]; FBXO32 (BioGRID) [PMID 33462405]; FGD2 (IntAct) [PMID 32203420]; FGF8 (IntAct/BioGRID) [PMID 28514442, 33961781].
MRPS35 interacts with FHIP1B (IntAct) [PMID 34882091]; FHIP2B (IntAct) [PMID 34882091]; FOXA1 (BioGRID) [PMID 30572598]; FZR1 (BioGRID) [PMID 33306668]; GADD45GIP1 (IntAct) [PMID 32737313]; GATD3 (BioGRID) [PMID 32877691]; GFM1 (IntAct/BioGRID) [PMID 32737313, 32877691]; GFM2 (BioGRID) [PMID 32877691]; GLI4 (BioGRID) [PMID 33961781]; GNL2 (BioGRID) [PMID 33961781]; GRB7 (IntAct/BioGRID) [PMID 31980649]; GRSF1 (BioGRID) [PMID 29395067, 32877691]; H1-7 (BioGRID) [PMID 33961781]; H2AC11 (BioGRID) [PMID 33961781]; H2AC13 (BioGRID) [PMID 33961781]; H2AC15 (BioGRID) [PMID 33961781]; H2AC16 (BioGRID) [PMID 33961781]; H2AC17 (BioGRID) [PMID 33961781]; H2AX (IntAct/BioGRID) [PMID 28514442]; H3C1 (IntAct/BioGRID) [PMID 29568061]; H3C10 (IntAct/BioGRID) [PMID 29568061]; H3C11 (IntAct/BioGRID) [PMID 29568061]; H3C12 (IntAct/BioGRID) [PMID 29568061]; H3C2 (IntAct/BioGRID) [PMID 29568061]; H3C3 (IntAct/BioGRID) [PMID 29568061].
MRPS35 interacts with H3C4 (IntAct/BioGRID) [PMID 29568061]; H3C6 (IntAct/BioGRID) [PMID 29568061]; H3C7 (IntAct/BioGRID) [PMID 29568061]; H3C8 (IntAct/BioGRID) [PMID 29568061]; HAUS2 (BioGRID) [PMID 23443559]; HEXIM1 (BioGRID) [PMID 29845934]; HINT2 (BioGRID) [PMID 32877691]; HMGB1 (IntAct/BioGRID) [PMID 29721183]; HNF4A (BIND) [PMID 14988562]; HNRNPA1 (IntAct/BioGRID) [PMID 25324306, 28514442]; HNRNPDL (IntAct/BioGRID) [PMID 28514442]; HNRNPL (BioGRID) [PMID 35271311]; HNRNPU (IntAct/BioGRID) [PMID 26496610, 33961781]; HSCB (BioGRID) [PMID 33957083]; HSPA9 (BioGRID) [PMID 33957083]; HSPD1 (IntAct/BioGRID) [PMID 29568061]; HTRA2 (IntAct/BioGRID) [PMID 31617661]; IGF2BP2 (BioGRID) [PMID 29395067]; IGF2BP3 (BioGRID) [PMID 33961781]; ILF3 (BioGRID) [PMID 22939629]; IMMP2L (IntAct/BioGRID) [PMID 31617661]; JUN (IntAct) [PMID 25609649]; KIF14 (BioGRID) [PMID 31586073]; KIF23 (BioGRID) [PMID 31586073]; KLF12 (IntAct/BioGRID) [PMID 35140242].
MRPS35 interacts with KLF15 (IntAct/BioGRID) [PMID 35140242]; KLF16 (IntAct/BioGRID) [PMID 35140242]; KLF4 (IntAct/BioGRID) [PMID 35140242]; L1TD1 (IntAct) [PMID 25702638]; LAMTOR3 (BioGRID) [PMID 22939629]; LARP7 (BioGRID) [PMID 26725010, 29845934]; LIN28A (IntAct/BioGRID) [PMID 33961781, 34816099]; LIN28B (BioGRID) [PMID 33961781]; LONP1 (BioGRID) [PMID 32877691]; LRPPRC (BioGRID) [PMID 22939629, 32877691]; LRRK2 (IntAct) [PMID 31046837]; MAFB (BioGRID) [PMID 31822558]; MALAT1 (BioGRID) [PMID 28973437]; MAP3K13 (IntAct/BioGRID) [PMID 32707033]; MAP4K3 (BioGRID) [PMID 32640226]; MAST1 (IntAct/BioGRID) [PMID 32707033]; MCAT (BioGRID) [PMID 33961781]; MCU (BioGRID) [PMID 32877691]; MCUB (BioGRID) [PMID 32877691]; MCUR1 (BioGRID) [PMID 32877691]; MDH2 (BioGRID) [PMID 32877691]; MEPCE (BioGRID) [PMID 29845934]; METTL15 (BioGRID) [PMID 32877691]; METTL17 (BioGRID) [PMID 32877691]; MGST3 (IntAct) [PMID 29568061].
MRPS35 interacts with MRM1 (BioGRID) [PMID 29568061]; MRPL10 (IntAct) [PMID 32737313]; MRPL11 (IntAct/BioGRID) [PMID 32737313, 32877691]; MRPL12 (IntAct) [PMID 32737313]; MRPL13 (IntAct) [PMID 32737313]; MRPL14 (IntAct) [PMID 32737313]; MRPL15 (IntAct) [PMID 32737313]; MRPL16 (IntAct) [PMID 32737313]; MRPL17 (IntAct) [PMID 32737313]; MRPL18 (BioGRID) [PMID 33961781]; MRPL19 (IntAct) [PMID 32737313]; MRPL2 (IntAct/BioGRID) [PMID 32737313, 33961781]; MRPL20 (IntAct) [PMID 32737313]; MRPL21 (IntAct) [PMID 32737313]; MRPL23 (IntAct) [PMID 32737313]; MRPL24 (IntAct) [PMID 32737313]; MRPL27 (IntAct) [PMID 32737313]; MRPL28 (IntAct) [PMID 32737313]; MRPL3 (IntAct) [PMID 32737313]; MRPL30 (IntAct) [PMID 32737313]; MRPL32 (IntAct) [PMID 32737313]; MRPL33 (IntAct) [PMID 32737313]; MRPL34 (IntAct) [PMID 32737313]; MRPL35 (IntAct) [PMID 32737313]; MRPL36 (IntAct) [PMID 32737313].
MRPS35 interacts with MRPL37 (IntAct) [PMID 32737313]; MRPL38 (IntAct) [PMID 32737313]; MRPL39 (IntAct) [PMID 32737313]; MRPL4 (IntAct) [PMID 32737313]; MRPL40 (IntAct) [PMID 32737313]; MRPL41 (IntAct) [PMID 32737313]; MRPL42 (IntAct/BioGRID) [PMID 22939629, 32737313]; MRPL43 (IntAct) [PMID 32737313]; MRPL44 (IntAct) [PMID 32737313]; MRPL45 (IntAct) [PMID 32737313]; MRPL46 (IntAct) [PMID 32737313]; MRPL47 (IntAct) [PMID 32737313]; MRPL48 (IntAct) [PMID 32737313]; MRPL49 (IntAct) [PMID 32737313]; MRPL50 (IntAct/BioGRID) [PMID 26496610, 32737313]; MRPL51 (IntAct) [PMID 32737313]; MRPL53 (IntAct) [PMID 32737313]; MRPL54 (IntAct) [PMID 32737313]; MRPL55 (IntAct) [PMID 32737313]; MRPL57 (IntAct) [PMID 32737313]; MRPL58 (IntAct/BioGRID) [PMID 20186120, 32737313, 32877691]; MRPL9 (IntAct) [PMID 32737313]; MRPS10 (IntAct) [PMID 32737313]; MRPS11 (IntAct/BioGRID) [PMID 28514442, 32737313, 33961781]; MRPS12 (IntAct/BioGRID) [PMID 32737313, 32877691].
MRPS35 interacts with MRPS14 (IntAct/BioGRID) [PMID 24981860, 32737313]; MRPS15 (IntAct/BioGRID) [PMID 28514442, 32737313, 33961781]; MRPS16 (IntAct) [PMID 32737313]; MRPS17 (IntAct/BioGRID) [PMID 32737313, 33961781]; MRPS18A (IntAct) [PMID 32737313]; MRPS18B (IntAct/BioGRID) [PMID 22939629, 26344197, 32737313, 33961781]; MRPS18C (IntAct/BioGRID) [PMID 32737313, 33961781]; MRPS2 (IntAct/BioGRID) [PMID 24981860, 26344197, 32737313, 33961781]; MRPS21 (IntAct) [PMID 32737313]; MRPS22 (IntAct/BioGRID) [PMID 22939629, 26344197, 32737313]; MRPS23 (IntAct/BioGRID) [PMID 24981860, 26344197, 32737313, 33961781]; MRPS24 (IntAct/BioGRID) [PMID 24981860, 32737313, 33961781]; MRPS25 (IntAct/BioGRID) [PMID 22939629, 32737313, 33961781]; MRPS26 (IntAct/BioGRID) [PMID 22939629, 32737313, 32877691, 33961781]; MRPS27 (IntAct/BioGRID) [PMID 28514442, 32737313, 33961781]; MRPS28 (IntAct/BioGRID) [PMID 24981860, 32737313]; MRPS30 (IntAct) [PMID 32737313]; MRPS31 (IntAct/BioGRID) [PMID 24981860, 26186194, 26344197, 28514442, 32737313, 33961781]; MRPS33 (IntAct) [PMID 32737313]; MRPS34 (IntAct/BioGRID) [PMID 28514442, 32737313, 33961781]; MRPS5 (IntAct/BioGRID) [PMID 22939629, 26344197, 32737313]; MRPS6 (IntAct/BioGRID) [PMID 32737313, 33961781]; MRPS7 (IntAct/BioGRID) [PMID 26344197, 32737313, 33961781]; MRPS9 (IntAct/BioGRID) [PMID 24981860, 26344197, 32737313, 33961781]; MRRF (BioGRID) [PMID 32877691].
MRPS35 interacts with MTERF3 (BioGRID) [PMID 32877691]; MTFMT (BioGRID) [PMID 32877691]; MTG1 (BioGRID) [PMID 32877691]; MTG2 (BioGRID) [PMID 32877691]; MTIF2 (BioGRID) [PMID 32877691]; MTIF3 (BioGRID) [PMID 32877691]; MTNAP1 (BioGRID) [PMID 32877691]; MTRES1 (BioGRID) [PMID 32877691]; MTRF1 (BioGRID) [PMID 32877691]; MTRF1L (BioGRID) [PMID 32877691]; MTRFR (BioGRID) [PMID 32877691]; MYC (BIND/BioGRID) [PMID 12808131, 35013218]; MYCN (BioGRID) [PMID 35013218]; NANOG (BioGRID) [PMID 26687479]; NDUFAF8 (BioGRID) [PMID 27499296]; NEIL1 (BioGRID) [PMID 33961781]; NGRN (BioGRID) [PMID 32877691]; NOL12 (IntAct/BioGRID) [PMID 26186194, 28514442, 33961781]; NOP53 (IntAct/BioGRID) [PMID 28514442]; NR2C2 (BioGRID) [PMID 30463901]; NR3C1 (BioGRID) [PMID 31182584]; NTRK1 (BioGRID) [PMID 25921289]; OBSL1 (BioGRID) [PMID 31343991]; OTC (BioGRID) [PMID 32877691]; PARL (IntAct/BioGRID) [PMID 31617661].
MRPS35 interacts with PDGFB (IntAct/BioGRID) [PMID 28514442, 33961781]; PDHA1 (BioGRID) [PMID 34079125]; PDK1 (IntAct/BioGRID) [PMID 29568061]; PHF8 (IntAct/BioGRID) [PMID 26496610]; PLEKHA4 (BioGRID) [PMID 31091453]; PMPCA (BioGRID) [PMID 32877691]; PMPCB (BioGRID) [PMID 32877691]; POU5F1 (BioGRID) [PMID 26687479]; PPAN (IntAct/BioGRID) [PMID 28514442, 33961781]; PRKCI (IntAct/BioGRID) [PMID 31980649]; PRKN (BioGRID) [PMID 35256949]; PRNP (BioGRID) [PMID 36543142]; PRR3 (BioGRID) [PMID 33961781]; PRRC2A (BioGRID) [PMID 29395067]; PSKH1 (IntAct/BioGRID) [PMID 32707033]; PTCD3 (IntAct/BioGRID) [PMID 24981860, 26344197, 32737313]; PTPN3 (BioGRID) [PMID 28675297]; PTPRR (IntAct/BioGRID) [PMID 31980649]; RAP1B (IntAct/BioGRID) [PMID 26496610]; RBM39 (BioGRID) [PMID 28302793, 35271311]; RBM42 (IntAct/BioGRID) [PMID 28514442]; RBM45 (IntAct/BioGRID) [PMID 26979993]; RBMS2 (BioGRID) [PMID 33961781]; RC3H1 (BioGRID) [PMID 30209976]; RC3H2 (BioGRID) [PMID 30209976].
MRPS35 interacts with RECQL4 (BioGRID) [PMID 29229926]; RHOG (BioGRID) [PMID 31871319]; RMND1 (BioGRID) [PMID 32877691]; RPL10 (BioGRID) [PMID 33961781]; RPL13 (BioGRID) [PMID 33961781]; RPL17 (BioGRID) [PMID 33961781]; RPL18 (IntAct/BioGRID) [PMID 28514442]; RPL19 (BioGRID) [PMID 33961781]; RPL23A (BioGRID) [PMID 33961781]; RPL26 (BioGRID) [PMID 33961781]; RPL27A (BioGRID) [PMID 33961781]; RPL3 (BioGRID) [PMID 33961781]; RPL35 (BioGRID) [PMID 33961781]; RPL4 (BioGRID) [PMID 33961781]; RPL6 (IntAct/BioGRID) [PMID 28514442]; RPLP1 (BioGRID) [PMID 22939629]; RPS6 (BioGRID) [PMID 33961781]; RPS8 (IntAct/BioGRID) [PMID 28514442, 33961781]; RPS9 (BioGRID) [PMID 33961781]; RPUSD3 (BioGRID) [PMID 32877691]; RPUSD4 (BioGRID) [PMID 32877691]; RRS1 (IntAct/BioGRID) [PMID 28514442, 33961781]; SLC1A5 (BioGRID) [PMID 22939629]; SLC25A51 (BioGRID) [PMID 32877691]; SLIRP (BioGRID) [PMID 32877691].
MRPS35 interacts with SNRNP70 (IntAct/BioGRID) [PMID 28514442, 29802200, 33961781]; SOX2 (BioGRID) [PMID 23667531]; SRBD1 (BioGRID) [PMID 34133714]; SRP14 (BioGRID) [PMID 33961781]; SRSF1 (BioGRID) [PMID 33961781]; SRSF3 (BioGRID) [PMID 33961781]; SRSF4 (BioGRID) [PMID 33961781]; SRSF5 (BioGRID) [PMID 33961781]; SRSF6 (BioGRID) [PMID 33961781]; SRSF7 (BioGRID) [PMID 33961781]; SSBP1 (BioGRID) [PMID 32877691]; SURF1 (BioGRID) [PMID 32877691]; SURF6 (BioGRID) [PMID 33961781]; TACO1 (BioGRID) [PMID 32877691]; TAF1 (BIND) [PMID 12808131]; TAGLN (IntAct) [PMID 32774160]; TBRG4 (BioGRID) [PMID 32877691]; TCF7L2 (IntAct/BioGRID) [PMID 30833792]; TEFM (BioGRID) [PMID 32877691]; TFAM (IntAct/BioGRID) [PMID 22453275, 32877691]; TFCP2 (IntAct) [PMID 20195357]; TGOLN2 (IntAct/BioGRID) [PMID 29568061]; TIMM29 (BioGRID) [PMID 32877691]; TLX2 (IntAct/BioGRID) [PMID 35140242]; TLX3 (IntAct/BioGRID) [PMID 35140242].
MRPS35 interacts with TMEM70 (BioGRID) [PMID 32877691]; TRA2A (IntAct/BioGRID) [PMID 26186194, 28514442, 33961781]; TRAP1 (BioGRID) [PMID 34079125]; TRIM28 (BioGRID) [PMID 29955894]; TRIM67 (BioGRID) [PMID 36215168]; TRMT10B (IntAct/BioGRID) [PMID 26186194, 28514442, 33961781]; TRMT61B (IntAct/BioGRID) [PMID 29568061]; TRUB2 (BioGRID) [PMID 27499296, 32877691]; TSFM (BioGRID) [PMID 32877691]; TUFM (BioGRID) [PMID 32877691]; TULP3 (BioGRID) [PMID 33187986]; UBC (BioGRID) [PMID 16196087]; UQCRFS1P1 (BioGRID) [PMID 22939629]; USP42 (IntAct/BioGRID) [PMID 19615732]; VIRMA (BioGRID) [PMID 29507755]; VPS26C (IntAct) [PMID 35914814]; VWA8 (BioGRID) [PMID 32877691]; WDR5 (BioGRID) [PMID 33022573]; XRN2 (BioGRID) [PMID 29395067]; YBX2 (BioGRID) [PMID 33961781]; YPEL5 (IntAct/BioGRID) [PMID 26496610]; ZBTB38 (IntAct/BioGRID) [PMID 26186194, 28514442]; ZBTB48 (IntAct/BioGRID) [PMID 28514442, 33961781]; ZC3H3 (IntAct/BioGRID) [PMID 26186194, 28514442, 33961781]; ZC3HAV1 (IntAct/BioGRID) [PMID 28514442, 29395067].
MRPS35 interacts with ZEB1 (BioGRID) [PMID 34462429]; ZFC3H1 (IntAct/BioGRID) [PMID 28514442]; ZKSCAN8 (BioGRID) [PMID 33961781]; ZNF169 (IntAct/BioGRID) [PMID 28514442, 33961781]; ZNF17 (BioGRID) [PMID 33961781]; ZNF2 (IntAct/BioGRID) [PMID 28514442, 33961781]; ZNF263 (IntAct/BioGRID) [PMID 28514442, 33961781]; ZNF324B (IntAct/BioGRID) [PMID 28514442]; ZNF331 (IntAct/BioGRID) [PMID 28514442, 33961781]; ZNF460 (BioGRID) [PMID 33961781]; ZNF467 (BioGRID) [PMID 33961781]; ZNF574 (BioGRID) [PMID 33961781]; ZNF707 (IntAct/BioGRID) [PMID 28514442]; ZNF764 (BioGRID) [PMID 33961781]; ZRANB1 (BioGRID) [PMID 35944360].
MRPS35 is in a complex with AURKAIP1 (IntAct) [PMID 14681455, 25838379, 26789594, 27023846]; CHCHD1 (IntAct) [PMID 14681455, 25838379, 26789594, 27023846]; DAP3 (IntAct/CORUM) [PMID 14681386, 14681455, 25838379, 26789594, 27023846]; KGD4 (CORUM) [PMID 14681386]; LACTB (CORUM) [PMID 14681386]; MRPL1 (CORUM) [PMID 14681386]; MRPL10 (CORUM) [PMID 14681386]; MRPL11 (CORUM) [PMID 14681386]; MRPL12 (CORUM) [PMID 14681386]; MRPL13 (CORUM) [PMID 14681386]; MRPL14 (CORUM) [PMID 14681386]; MRPL15 (CORUM) [PMID 14681386]; MRPL16 (CORUM) [PMID 14681386]; MRPL17 (CORUM) [PMID 14681386]; MRPL18 (CORUM) [PMID 14681386]; MRPL19 (CORUM) [PMID 14681386]; MRPL2 (CORUM) [PMID 14681386]; MRPL20 (CORUM) [PMID 14681386]; MRPL21 (CORUM) [PMID 14681386]; MRPL22 (CORUM) [PMID 14681386]; MRPL23 (CORUM) [PMID 14681386]; MRPL24 (CORUM) [PMID 14681386]; MRPL27 (CORUM) [PMID 14681386]; MRPL28 (CORUM) [PMID 14681386]; MRPL3 (CORUM) [PMID 14681386].
MRPS35 is in a complex with MRPL30 (CORUM) [PMID 14681386]; MRPL32 (CORUM) [PMID 14681386]; MRPL33 (CORUM) [PMID 14681386]; MRPL34 (CORUM) [PMID 14681386]; MRPL35 (CORUM) [PMID 14681386]; MRPL36 (CORUM) [PMID 14681386]; MRPL37 (CORUM) [PMID 14681386]; MRPL38 (CORUM) [PMID 14681386]; MRPL39 (CORUM) [PMID 14681386]; MRPL4 (CORUM) [PMID 14681386]; MRPL40 (CORUM) [PMID 14681386]; MRPL41 (CORUM) [PMID 14681386]; MRPL42 (CORUM) [PMID 14681386]; MRPL43 (CORUM) [PMID 14681386]; MRPL44 (CORUM) [PMID 14681386]; MRPL45 (CORUM) [PMID 14681386]; MRPL46 (CORUM) [PMID 14681386]; MRPL47 (CORUM) [PMID 14681386]; MRPL48 (CORUM) [PMID 14681386]; MRPL49 (CORUM) [PMID 14681386]; MRPL50 (CORUM) [PMID 14681386]; MRPL51 (CORUM) [PMID 14681386]; MRPL52 (CORUM) [PMID 14681386]; MRPL53 (CORUM) [PMID 14681386]; MRPL54 (CORUM) [PMID 14681386].
MRPS35 is in a complex with MRPL55 (CORUM) [PMID 14681386]; MRPL9 (CORUM) [PMID 14681386]; MRPS10 (IntAct/CORUM) [PMID 14681386, 14681455, 25838379, 26789594, 27023846]; MRPS11 (IntAct/CORUM) [PMID 14681386, 14681455, 25838379, 26789594, 27023846]; MRPS12 (IntAct/CORUM) [PMID 14681386, 14681455, 25838379, 26789594, 27023846]; MRPS14 (IntAct/CORUM) [PMID 14681386, 14681455, 25838379, 26789594, 27023846]; MRPS15 (IntAct/CORUM) [PMID 14681386, 14681455, 25838379, 26789594, 27023846]; MRPS16 (IntAct/CORUM) [PMID 14681386, 14681455, 25838379, 26789594, 27023846]; MRPS17 (IntAct/CORUM) [PMID 14681386, 14681455, 25838379, 26789594, 27023846]; MRPS18A (CORUM) [PMID 14681386]; MRPS18B (IntAct/CORUM) [PMID 14681386, 14681455, 25838379, 26789594, 27023846]; MRPS18C (IntAct/CORUM) [PMID 14681386, 14681455, 25838379, 26789594, 27023846]; MRPS2 (IntAct/CORUM) [PMID 14681386, 14681455, 25838379, 26789594, 27023846]; MRPS21 (IntAct/CORUM) [PMID 14681386, 14681455, 25838379, 26789594, 27023846]; MRPS22 (IntAct/CORUM) [PMID 14681386, 14681455, 25838379, 26789594, 27023846]; MRPS23 (IntAct/CORUM) [PMID 14681386, 14681455, 25838379, 26789594, 27023846]; MRPS24 (IntAct/CORUM) [PMID 14681386, 14681455, 25838379, 26789594, 27023846]; MRPS25 (IntAct/CORUM) [PMID 14681386, 14681455, 25838379, 26789594, 27023846]; MRPS26 (IntAct/CORUM) [PMID 14681386, 14681455, 25838379, 26789594, 27023846]; MRPS27 (IntAct/CORUM) [PMID 14681386, 14681455, 25838379, 26789594, 27023846]; MRPS28 (IntAct/CORUM) [PMID 14681386, 14681455, 25838379, 26789594, 27023846]; MRPS30 (CORUM) [PMID 14681386]; MRPS31 (IntAct/CORUM) [PMID 14681386, 14681455, 25838379, 26789594, 27023846]; MRPS33 (IntAct/CORUM) [PMID 14681386, 14681455, 25838379, 26789594, 27023846]; MRPS34 (IntAct/CORUM) [PMID 14681386, 14681455, 25838379, 26789594, 27023846].
MRPS35 is in a complex with MRPS5 (IntAct/CORUM) [PMID 14681386, 14681455, 25838379, 26789594, 27023846]; MRPS6 (IntAct/CORUM) [PMID 14681386, 14681455, 25838379, 26789594, 27023846]; MRPS7 (IntAct/CORUM) [PMID 14681386, 14681455, 25838379, 26789594, 27023846]; MRPS9 (IntAct/CORUM) [PMID 14681386, 14681455, 25838379, 26789594, 27023846]; PTCD3 (IntAct) [PMID 14681455, 25838379, 26789594, 27023846].